Organism: Arabidopsis thaliana
Source: miEAA, miRBase Seed family mature

microRNAs (1):
- ath-miR393a-3p

microRNA set: UCAUGCU
